Gene list: Abnormal Spleen Marginal Zone Morphology MP:0002362
Species: Mus musculus
Database: Enrichr library MGI Mammalian Phenotype Level 4 2024
Set type: genes associated with a phenotype
Resource: http://www.informatics.jax.org/

Genes (32):
- Aire (autoimmune regulator)
- Ikzf3 (IKAROS family zinc finger 3)
- Dlk1 (delta like non-canonical Notch ligand 1)
- HLA-DQB1
- Eps15 (EGFR pathway substrate 15)
- Malt1 (MALT1 paracaspase)
- Prkcz (protein kinase C, zeta)
- Tnf (tumor necrosis factor)
- Dock10 (dedicator of cytokinesis 10)
- Cxcl13 (C-X-C motif chemokine ligand 13)
- S1pr2 (sphingosine-1-phosphate receptor 2)
- Cdkn2b (cyclin dependent kinase inhibitor 2B)
- Mybl1 (Myb proto-oncogene like 1)
- Nfkb2 (nuclear factor of kappa light polypeptide gene enhancer in B cells 2, p49/p100)
- Ighm (immunoglobulin heavy constant mu)
- Ltb (lymphotoxin B)
- Cyld (CYLD lysine 63 deubiquitinase)
- Marco (macrophage receptor with collagenous structure)
- Map3k14 (mitogen-activated protein kinase kinase kinase 14)
- Bcl2l11 (BCL2 like 11)
- Notch2 (notch 2)
- Cdh17 (cadherin 17)
- Tnfsf11 (tumor necrosis factor (ligand) superfamily, member 11)
- Dock11 (dedicator of cytokinesis 11)
- Tlr8 (toll-like receptor 8)
- Fzd9 (frizzled class receptor 9)
- Fen1 (flap structure specific endonuclease 1)
- Trex1 (three prime repair exonuclease 1)
- Lta (lymphotoxin A)
- Sh3bp2 (SH3-domain binding protein 2)
- Trp53 (transformation related protein 53)
- Pcsk1 (proprotein convertase subtilisin/kexin type 1)
